CLC_IL5RA positive cells, Heart
Homo sapiens, ScType database

Tissue: Heart

Expressed markers (15):
- PRG2 (proteoglycan 2, pro eosinophil major basic protein)
- CLC (Charcot-Leyden crystal galectin)
- FAM209A (family with sequence similarity 209 member A)
- MS4A3 (membrane spanning 4-domains A3)
- IL5RA (interleukin 5 receptor subunit alpha)
- S100A1 (S100 calcium binding protein A1)
- RP11-516C1.1
- Y_RNA
- CTD-2620I22.1
- CTD-3032H12.2
- RP11-252E2.1
- LINC00407 (long intergenic non-protein coding RNA 407)
- CERKL (CERK like autophagy regulator)
- AC011524.1
- ZC2HC1C (zinc finger C2HC-type containing 1C)
